Disease: cardioencephalomyopathy, fatal infantile, due to cytochrome c oxidase deficiency 4
Species: Homo sapiens
Database: GenCC gene-disease validity submissions
Identifier: MONDO:0014668

Genes (1):
- COA6 (cytochrome c oxidase assembly factor 6): strong (unknown, Labcorp Genetics (formerly Invitae)) PMID:2595673 PMID:22277967; strong (autosomal recessive, Labcorp Genetics (formerly Invitae)) PMID:2595673 PMID:22277967
